# TSSK6 (testis specific serine kinase 6)

Organism: Homo sapiens
Source: KEA3, mentha library
Content: binding partners from mentha

Interacting proteins (22):
- MBP (myelin basic protein)
- H2AX (H2A.X variant histone)
- TCP1 (t-complex 1)
- APP (amyloid beta precursor protein)
- CCT4 (chaperonin containing TCP1 subunit 4)
- PSMD2 (proteasome 26S subunit ubiquitin receptor, non-ATPase 2)
- CCT3 (chaperonin containing TCP1 subunit 3)
- HSPA4 (heat shock protein family A (Hsp70) member 4)
- AARSD1 (alanyl-tRNA synthetase domain containing 1)
- CDC37 (cell division cycle 37, HSP90 cochaperone)
- CCT5 (chaperonin containing TCP1 subunit 5)
- H3C12 (H3 clustered histone 12)
- CCT6A (chaperonin containing TCP1 subunit 6A)
- HSP90AA1 (heat shock protein 90 alpha family class A member 1)
- HSPA8 (heat shock protein family A (Hsp70) member 8)
- FKBP5 (FKBP prolyl isomerase 5)
- CCT7 (chaperonin containing TCP1 subunit 7)
- H2AC20 (H2A clustered histone 20)
- CCT8 (chaperonin containing TCP1 subunit 8)
- CCT2 (chaperonin containing TCP1 subunit 2)
- HSP90AB1 (heat shock protein 90 alpha family class B member 1)
- HSPA1B (heat shock protein family A (Hsp70) member 1B)
